# TG(18:3(6Z,9Z,12Z)/18:0/18:4(6Z,9Z,12Z,15Z))

Organism: Homo sapiens
Source: Harmonizome dataset HMDB Metabolites of Enzymes
Set type: metabolite
Association: protein-metabolite associations by manual literature curation
Measurement: association by literature curation

Genes (34):
- APOA1 (apolipoprotein A1)
- APOA4 (apolipoprotein A4)
- APOA5 (apolipoprotein A5)
- APOB (apolipoprotein B)
- APOC3 (apolipoprotein C3)
- APOE (apolipoprotein E)
- CD36 (CD36 molecule (CD36 blood group))
- CEL (carboxyl ester lipase)
- CES1 (carboxylesterase 1)
- CETP (cholesteryl ester transfer protein)
- CPT1A (carnitine palmitoyltransferase 1A)
- CPT1B (carnitine palmitoyltransferase 1B)
- CPT2 (carnitine palmitoyltransferase 2)
- DGAT1 (diacylglycerol O-acyltransferase 1)
- DGAT2 (diacylglycerol O-acyltransferase 2)
- LIPA (lipase A, lysosomal acid type)
- LIPC (lipase C, hepatic type)
- LIPE (lipase E, hormone sensitive type)
- LIPF (lipase F, gastric type)
- LIPG (lipase G, endothelial type)
- LPL (lipoprotein lipase)
- MGLL (monoglyceride lipase)
- MOGAT1 (monoacylglycerol O-acyltransferase 1)
- MOGAT2 (monoacylglycerol O-acyltransferase 2)
- MOGAT3 (monoacylglycerol O-acyltransferase 3)
- MTTP (microsomal triglyceride transfer protein)
- P4HB (prolyl 4-hydroxylase subunit beta)
- PLB1 (phospholipase B1)
- PNLIP (pancreatic lipase)
- PNLIPRP1 (pancreatic lipase related protein 1)
- PNLIPRP2 (pancreatic lipase related protein 2 (gene/pseudogene))
- PNPLA3 (patatin like domain 3, 1-acylglycerol-3-phosphate O-acyltransferase)
- PNPLA4 (patatin like domain 4, phospholipase and triacylglycerol lipase)
- SLC27A1 (solute carrier family 27 member 1)

Link: http://www.hmdb.ca/metabolites/HMDB52895
